Organism: Homo sapiens
Source: Enrichr library DisGeNET
Set type: genes associated with a disease
Resource: https://www.disgenet.org

Genes (11):
ASMT, CRB3, CRX, DICER1, DICER1-AS1, MYCN, NIBAN1, PCDHGA3, RB1, SMARCB1, TPH1

Set: pineoblastoma
